regulation of platelet aggregation
Homo sapiens, Harmonizome dataset GO Biological Process Annotations 2015

Any process that modulates the rate, frequency or extent of platelet aggregation. Platelet aggregation is the adhesion of one platelet to one or more other platelets via adhesion molecules. (Gene Ontology, GO_0090330)

Link: http://amigo.geneontology.org/amigo/term/GO:0090330
Set type: biological process

Genes (12):
ADAMTS18, ALOX12, C1QTNF1, DMTN, LYN, PRKCA, PRKCD, PRKCQ, PRKG1, SERPINE2, SYK, UBASH3B
